Organism: Saccharomyces cerevisiae S288C
Source: Saccharomyces Genome Database phenotype annotations

Genes whose perturbation gives this phenotype (1):
- PDR1 (drug-responsive transcription factor PDR1): null, classical genetics, activation of PDR5 mRNA transcription in cantharidin treated cells is significantly abolished PMID:33770579

Phenotype: RNA accumulation: decreased (cantharidin)
Parent terms: is a RNA accumulation: decreased
